Organism: Homo sapiens
Source: miEAA, miRWalk GO mature

microRNAs (11):
- hsa-miR-92a-3p
- hsa-miR-98-5p
- hsa-miR-29b-3p
- hsa-miR-548b-3p
- hsa-miR-877-5p
- hsa-miR-29a-3p
- hsa-miR-21-5p
- hsa-miR-484
- hsa-miR-454-3p
- hsa-miR-335-5p
- hsa-miR-26b-5p

microRNA set: GO0070579 methylcytosine dioxygenase activity
